glutathione derivative biosynthetic process
Macaca mulatta, Gene Ontology annotations

The chemical reactions and pathways resulting in the formation of glutathione derivative.

Identifier: GO:1901687
Synonyms: glutathione derivative anabolism; glutathione derivative biosynthesis; glutathione derivative formation; glutathione derivative synthesis
Parent terms: is a sulfur compound biosynthetic process
Aspect: biological process
Evidence codes: IEA electronic annotation; ISS sequence or structural similarity

Genes annotated directly (1):
- GSTP1 (glutathione S-transferase pi 1): involved in, IEA; ISS
